increased histone H3-K9Me binding
Schizosaccharomyces pombe, PomBase single-locus phenotype annotations

A molecular function phenotype in which occurrence of histone H3-KMe binding by a gene product (usually a protein) in a mutant is increased. The affected gene product may be encoded by the mutated gene, or by a different gene.

Identifier: FYPO:0008196
Parent terms: is a increased histone binding

Genes whose perturbation gives this phenotype (1):
- swi6 (heterochromatin (HP1) family chromodomain protein Swi6): swi6-V82E (amino_acid_mutation, Not assayed or wild type, Other) PMID:19362535
